Organism: Rattus norvegicus
Source: Gene Ontology annotations
Aspect: biological process
Evidence codes: ISO sequence orthology

Genes annotated directly (1):
- Foxj1 (forkhead box J1): involved in, ISO

GO term: positive regulation of central B cell tolerance induction
Any process that activates or increases the frequency, rate, or extent of central B cell tolerance induction.
Identifier: GO:0002897
Synonyms: up regulation of central B cell tolerance induction; up-regulation of central B cell tolerance induction; upregulation of central B cell tolerance induction
Parent terms: is a positive regulation of central tolerance induction; is a positive regulation of B cell tolerance induction; is a regulation of central B cell tolerance induction
Regulates: positively regulates central B cell tolerance induction
